Gene group: Mitochondrial iron-sulfur assembly components
Species: Homo sapiens
Database: HGNC gene groups
Description: References: PMID:30030362.
Identifier: HGNC group 1853
Parent terms: subgroup of Iron-sulfur assembly components

Members (12):
BOLA3 FDXR FXN GLRX5 IBA57 ISCA1 ISCA2 ISCU LYRM4 NFS1 NFU1 NUBPL
